Organism: Mus musculus
Source: Enrichr library MGI Mammalian Phenotype Level 4 2024
Set type: genes associated with a phenotype
Resource: http://www.informatics.jax.org/

Genes (29):
C8ORF44-SGK3, Dsg4, En1, Myo5b, Gsdma, Asprv1, Tgm1, Cldn1, Mybl1, Mocs2, Kcnj1, Plagl1, CYP4F22, Zfp750, Zdhhc13, Scd1, Hr, Cask, Cldn7, Ass1, St14, Foxn1, Cbs, Jup, TP63,
Sp6, Gba1, Otc, Pnpla1

Gene list: Wrinkled Skin MP:0001211
